# Parkinson's disease 20

Organism: Mus musculus
Source: Alliance of Genome Resources disease annotations
Evidence codes: IEA electronic annotation; TAS traceable author statement

An early-onset Parkinson disease that has material basis in homozygous mutation in the SYNJ1 gene on chromosome 21q22.

Associated genes (1):
- Synj1 (synaptojanin 1): implicated, TAS (Synj1<tm2.1Pdc>) PMID:28231468 | implicated via orthology, IEA based on SYNJ1 (Hsa)

Identifier: DOID:0060898
Synonyms: early-onset Parkinson's disease 20; early-onset Parkinson disease 20; PARK20
Parent terms: is a autosomal recessive disease; is a early-onset Parkinson's disease
